Organism: Homo sapiens
Source: Probes & Drugs

Targets (12):
- BLM (BLM RecQ like helicase): biochemical pActivity 8.55
- CHRM1 (cholinergic receptor muscarinic 1): biochemical pActivity 5.4
- CYP1A2 (cytochrome P450 family 1 subfamily A member 2): biochemical pActivity 4.5
- CYP3A4 (cytochrome P450 family 3 subfamily A member 4): biochemical pActivity 4.4
- GLA (galactosidase alpha): biochemical pActivity 5.45
- LEF: biochemical pActivity 4.9
- LMNA (lamin A/C): biochemical pActivity 8.8
- NFKB1 (nuclear factor kappa B subunit 1): biochemical pActivity 7.4
- PMP22 (peripheral myelin protein 22): biochemical pActivity 4.07
- TDP1 (tyrosyl-DNA phosphodiesterase 1): biochemical pActivity 8.4
- THPO (thrombopoietin): biochemical pActivity 5.3
- TSHR (thyroid stimulating hormone receptor): biochemical pActivity 7.3

Compound: ESATENOLOL
